Cartilage-hair hypoplasia
Homo sapiens, Enrichr library Rare Diseases AutoRIF Gene Lists

Set type: genes associated with a disease
Resource: https://amp.pharm.mssm.edu/geneshot/

Genes (59):
- ADA (adenosine deaminase)
- BAX (BCL2 associated X, apoptosis regulator)
- BCL2 (BCL2 apoptosis regulator)
- CCNB2 (cyclin B2)
- CD4 (CD4 molecule)
- COL10A1 (collagen type X alpha 1 chain)
- COL11A1 (collagen type XI alpha 1 chain)
- CYP19A1 (cytochrome P450 family 19 subfamily A member 1)
- DDX5 (DEAD-box helicase 5)
- DICER1 (dicer 1, ribonuclease III)
- DROSHA (drosha ribonuclease III)
- EDNRB (endothelin receptor type B)
- FAS (Fas cell surface death receptor)
- FASLG (Fas ligand)
- FHIT (fragile histidine triad diadenosine triphosphatase)
- FOS (Fos proto-oncogene, AP-1 transcription factor subunit)
- FTL (ferritin light chain)
- GALE (UDP-galactose-4-epimerase)
- GALT (galactose-1-phosphate uridylyltransferase)
- GHR (growth hormone receptor)
- GPX1 (glutathione peroxidase 1)
- GSS (glutathione synthetase)
- IL11 (interleukin 11)
- IL11RA (interleukin 11 receptor subunit alpha)
- IL2 (interleukin 2)
- JAK3 (Janus kinase 3)
- KIT (KIT proto-oncogene, receptor tyrosine kinase)
- KY (kyphoscoliosis peptidase)
- MMP13 (matrix metallopeptidase 13)
- MSC (musculin)
- MYC (MYC proto-oncogene, bHLH transcription factor)
- NME1 (NME/NM23 nucleoside diphosphate kinase 1)
- NODAL (nodal growth differentiation factor)
- POP1 (POP1 ribonuclease P/MRP subunit)
- PRKN (parkin RBR E3 ubiquitin protein ligase)
- PTCH2 (patched 2)
- RAG1 (recombination activating 1)
- RAG2 (recombination activating 2)
- RB1 (RB transcriptional corepressor 1)
- RET (ret proto-oncogene)
- RPP14 (ribonuclease P/MRP subunit p14)
- RPP25 (ribonuclease P/MRP subunit p25)
- RPP40 (ribonuclease P/MRP subunit p40)
- RPS14 (ribosomal protein S14)
- RPS19 (ribosomal protein S19)
- RSAD2 (radical S-adenosyl methionine domain containing 2)
- SBDS (SBDS ribosome maturation factor)
- SCT (secretin)
- SHBG (sex hormone binding globulin)
- SMARCAL1 (SNF2 related chromatin remodeling annealing helicase 1)
- SOD2 (superoxide dismutase 2)
- SOX11 (SRY-box transcription factor 11)
- SOX4 (SRY-box transcription factor 4)
- TERT (telomerase reverse transcriptase)
- TFAM (transcription factor A, mitochondrial)
- TNF (tumor necrosis factor)
- TRAPPC10 (trafficking protein particle complex subunit 10)
- XIAP (X-linked inhibitor of apoptosis)
- ZAP70 (zeta chain of T cell receptor associated protein kinase 70)
